axolemma
Homo sapiens, Harmonizome dataset COMPARTMENTS Text-mining Protein Localization Evidence Scores

The portion of the plasma membrane surrounding an axon; it is a specialized trilaminar random mosaic of protein molecules floating within a fluid matrix of highly mobile phospholipid molecules, 7-8 nm in thickness. (Gene Ontology, GO_0030673)

Set type: cellular component
Association: protein-cellular component associations from automated text-mining of biomedical literature
Measurement: association by text-mining

Genes (128):
CNTNAP1, NFASC, MARCHF7, MAG, ACHE, CNTN2, KCNA2, KCNA1, ANK3, DNAH8, ANK1, AGAP2, GLDN, PRX, UGT8, GPM6A, ST8SIA2, MBP, NRCAM, TPRKB, SYP, KCNAB2, DCP1B, NTN3, TBC1D24,
WDFY1, NCAM1, CADM2, CDK20, ICAM5, INCA1, ALS2, NRG1, SCN8A, CNTN4, ANK2, TRPV1, CADM4, SPTBN4, BCHE, KCNC1, GJB1, DACT2, NT5E, KCNA5, PLA2G1B, CALCA, SCN10A, OMG, MIR27B,
EPB41, PCSK1N, NTNG2, TAC1, ABCC11, GJC3, L1CAM, GAP43, GRIK2, KCNC2, NALF2, SOD1, CCNF, CD1C, SYT2, HCN3, CLDN11, P2RX1, ATP11A, B3GAT1, TNC, ERBB3, CADM3, PLIN4, TRPA1,
DHH, THY1, LSAMP, MYO1D, SLC12A6, NGFR, SHF, CNTNAP2, SCN3A, DOLK, SRSF9, PNPLA2, SYN1, TIAL1, MPZ, CALM3, CALM2, CALM1, CNP, LPCAT3, ALDH2, NGF, STX1A, GAN, PMP22,
MAP1B, CACNA1A, AKR1B1, NTN1, RTN4, USO1, NMNAT1, NPS, PRSS21, CLMP, ACOT7, CAPN2, AP1M2, AP2M1, CKAP4, CAND2, DCC, ATXN2, EPB41L2, ACKR1, B4GALNT1, MAPT, CDH2, DAG1, PNPLA6,
VAMP2, NDUFB11, VCAN
